Set: LINC02829
Species: Homo sapiens
Database: Enrichr library lncHUB lncRNA Co-Expression
Set type: genes whose expression correlates most with the named gene across public RNA-seq samples
Resource: https://amp.pharm.mssm.edu/lnchub/

Genes (100):
- ACKR1 (atypical chemokine receptor 1 (Duffy blood group))
- ACTG2 (actin gamma 2, smooth muscle)
- ACVRL1 (activin A receptor like type 1)
- ADCYAP1 (adenylate cyclase activating polypeptide 1)
- ANTXR2 (ANTXR cell adhesion molecule 2)
- AOC3 (amine oxidase copper containing 3)
- C1QTNF5 (C1q and TNF related 5)
- C1QTNF7 (C1q and TNF related 7)
- C1R (complement C1r)
- CAVIN1 (caveolae associated protein 1)
- CCDC69 (coiled-coil domain containing 69)
- CCL13 (C-C motif chemokine ligand 13)
- CCL14 (C-C motif chemokine ligand 14)
- CCL15-CCL14 (CCL15-CCL14 readthrough (NMD candidate))
- CD163L1 (CD163 molecule like 1)
- CD209 (CD209 molecule)
- CDK15 (cyclin dependent kinase 15)
- CFD (complement factor D)
- CLEC10A (C-type lectin domain containing 10A)
- CLEC4G (C-type lectin domain family 4 member G)
- CMA1 (chymase 1)
- CNN1 (calponin 1)
- COL14A1 (collagen type XIV alpha 1 chain)
- CPA3 (carboxypeptidase A3)
- CRISPLD2 (cysteine rich secretory protein LCCL domain containing 2)
- CTSG (cathepsin G)
- DCN (decorin)
- DOK2 (docking protein 2)
- ECSCR (endothelial cell surface expressed chemotaxis and apoptosis regulator)
- EHD2 (EH domain containing 2)
- ELK3 (ETS transcription factor ELK3)
- ELN (elastin)
- FGF7 (fibroblast growth factor 7)
- FILIP1L (filamin A interacting protein 1 like)
- FOLR2 (folate receptor beta)
- FOXF1 (forkhead box F1)
- GIMAP1 (GTPase, IMAP family member 1)
- HPGDS (hematopoietic prostaglandin D synthase)
- IGF1 (insulin like growth factor 1)
- IGFBP4 (insulin like growth factor binding protein 4)
- IL1R1 (interleukin 1 receptor type 1)
- ILK (integrin linked kinase)
- ITGBL1 (integrin subunit beta like 1)
- JCHAIN (joining chain of multimeric IgA and IgM)
- KCNMB1 (potassium calcium-activated channel subfamily M regulatory beta subunit 1)
- KITLG (KIT ligand)
- KLRB1 (killer cell lectin like receptor B1)
- KLRG1 (killer cell lectin like receptor G1)
- LMCD1 (LIM and cysteine rich domains 1)
- LMOD1 (leiomodin 1)
- LRRC32 (leucine rich repeat containing 32)
- MAS1L (MAS1 proto-oncogene like, G protein-coupled receptor)
- MFAP4 (microfibril associated protein 4)
- MMP23B (matrix metallopeptidase 23B)
- MRC1 (mannose receptor C-type 1)
- MRGPRF (MAS related GPR family member F)
- MS4A2 (membrane spanning 4-domains A2)
- MS4A4A (membrane spanning 4-domains A4A)
- MSRB3 (methionine sulfoxide reductase B3)
- MYH11 (myosin heavy chain 11)
- MYL9 (myosin light chain 9)
- NDST2 (N-deacetylase and N-sulfotransferase 2)
- NEXN (nexilin F-actin binding protein)
- OLFML1 (olfactomedin like 1)
- OMD (osteomodulin)
- OR10V1 (olfactory receptor family 10 subfamily V member 1)
- OS9 (OS9 endoplasmic reticulum lectin)
- P2RY14 (purinergic receptor P2Y14)
- P4HA3 (prolyl 4-hydroxylase subunit alpha 3)
- PALLD (palladin, cytoskeletal associated protein)
- PCSK7 (proprotein convertase subtilisin/kexin type 7)
- PDE7B (phosphodiesterase 7B)
- PDGFRB (platelet derived growth factor receptor beta)
- PDLIM3 (PDZ and LIM domain 3)
- PGM5 (phosphoglucomutase 5)
- PODN (podocan)
- PODNL1 (podocan like 1)
- PRELP (proline and arginine rich end leucine rich repeat protein)
- RAP1A (RAP1A, member of RAS oncogene family)
- RGS2 (regulator of G protein signaling 2)
- RRAS (RAS related)
- SAMSN1 (SAM domain, SH3 domain and nuclear localization signals 1)
- SELP (selectin P)
- SFRP2 (secreted frizzled related protein 2)
- SMTN (smoothelin)
- SSC5D (scavenger receptor cysteine rich family member with 5 domains)
- SVEP1 (sushi, von Willebrand factor type A, EGF and pentraxin domain containing 1)
- SYNPO2 (synaptopodin 2)
- TAGLN (transgelin)
- TGFB1I1 (transforming growth factor beta 1 induced transcript 1)
- TGFBR2 (transforming growth factor beta receptor 2)
- TMEM119 (transmembrane protein 119)
- TMEM273 (transmembrane protein 273)
- TNFSF12 (TNF superfamily member 12)
- TPM1 (tropomyosin 1)
- TPSAB1 (tryptase alpha/beta 1)
- TPSB2 (tryptase beta 2)
- TPSD1 (tryptase delta 1)
- TSPAN2 (tetraspanin 2)
- VWA5A (von Willebrand factor A domain containing 5A)
